Organism: Danio rerio
Source: FishEnrichr library Phenotype GeneRIF Predicted zscore
Set type: genes predicted for the term from their co-expression with genes already linked to it

Genes (104):
acvrl1 add3a akap12b alcamb apela bmp2b bmp7a bms1 ccnd1 cdkn1ca cdx4 cers2b cert1a chrd crabp2b creb3l2 crispld2 csad cxcl18b cyp2aa9 ddx27 ddx39ab dkc1 dpt dpy30
dvl2 efnb2b egfra egr1 elavl1a etv4 fbl fgf24 fosab fzd7a fzd7b gar1 gata2a gata6 gpc4 greb1 gsc has2 hdac1 her1 her11 her5 her7 her8a hes3
hnf1ba hspb1 id1 ifitm1 irx7 jdp2b kri1 krt8 lama1 lamb1a lft1 metap2b msgn1 mvp mych myf5 nkx2.7 nog1 nop10 nucleolin nxt2 olig4 otx2a pes1 pnn
psenen rbmx ren ripply1 ruvbl2 sae1 sdc4 sfrp1a slc26a6l1 slc43a1a slc4a2a smo snai1a snu13b snw1 socs3a sox3 spry4 ssrp1a tbx16 tbx18 tcf21 tcf7l1b tp53 vegfd
vox wls wt1b yap1

Set: glandular epithelial cell development
